GO term: positive regulation of osteoblast differentiation
Species: Mus musculus
Database: Gene Ontology annotations
Description: Any process that activates or increases the frequency, rate or extent of osteoblast differentiation.
Identifier: GO:0045669
Synonyms: up regulation of osteoblast differentiation; up-regulation of osteoblast differentiation; upregulation of osteoblast differentiation
Parent terms: is a positive regulation of cell differentiation; is a regulation of osteoblast differentiation
Regulates: positively regulates osteoblast differentiation
Aspect: biological process
Evidence codes: IBA biological aspect of ancestor; IDA direct assay; IEA electronic annotation; IGI genetic interaction; IMP mutant phenotype; ISO sequence orthology; ISS sequence or structural similarity

Genes annotated directly (50):
- Atraid (all-trans retinoic acid induced differentiation factor): involved in, ISS; IBA; IEA; ISO
- Bmp2 (bone morphogenetic protein 2): acts upstream of or within, IDA PMID:15175325; IDA PMID:16099986 | involved in, IMP PMID:20675382
- Bmp4 (bone morphogenetic protein 4): acts upstream of or within, ISO | involved in, ISS; ISO; IEA
- Cd276 (CD276 antigen): acts upstream of or within, IMP PMID:15317945
- Cebpa (CCAAT/enhancer binding protein alpha): acts upstream of or within, IDA PMID:15175325
- Cebpb (CCAAT/enhancer binding protein beta): acts upstream of or within, IDA PMID:15175325
- Cebpd (CCAAT/enhancer binding protein delta): acts upstream of or within, IDA PMID:15175325
- Clic1 (chloride intracellular channel 1): acts upstream of or within, IDA PMID:19703605
- Cthrc1 (collagen triple helix repeat containing 1): acts upstream of or within, IMP (positively regulates osteoblast differentiation) PMID:18779865
- Ctnnb1 (catenin beta 1): acts upstream of or within, IMP (positively regulates osteoblast differentiation) PMID:15866163
- Dnai3 (dynein axonemal intermediate chain 3): involved in, IDA PMID:25498833
- Fam20c (FAM20C, golgi associated secretory pathway kinase): acts upstream of or within, IDA PMID:22615579
- Fbn2 (fibrillin 2): involved in, IMP PMID:20855508
- Fermt2 (fermitin family member 2): involved in, IMP (occurs in femur) PMID:29496737; IEA; ISO
- Ffar4 (free fatty acid receptor 4): involved in, IMP PMID:26365922
- Fgf2 (fibroblast growth factor 2): acts upstream of or within, IGI with Gli3 (positively regulates osteoblast differentiation) PMID:20570969
- Gdf10 (growth differentiation factor 10): involved in, IBA; ISO; IEA
- Gdpd2 (glycerophosphodiester phosphodiesterase domain containing 2): acts upstream of or within, IDA PMID:12933806; IMP PMID:12933806
- Gli3 (GLI-Kruppel family member GLI3): acts upstream of or within, IGI with Fgf2 (positively regulates osteoblast differentiation) PMID:20570969; IMP (positively regulates osteoblast differentiation) PMID:20570969
- Gnas (GNAS complex locus): acts upstream of or within, IMP PMID:15797856
- Hey1 (hairy/enhancer-of-split related with YRPW motif 1): acts upstream of or within, IGI with Gdf2 PMID:18986983; IGI with Runx2 PMID:18986983
- Ifi204 (interferon activated gene 204): acts upstream of or within, IGI with Bmp2 PMID:15557274
- Ifitm1 (interferon induced transmembrane protein 1): involved in, ISS
- Ilk (integrin linked kinase): involved in, IMP PMID:20675382
- Jag1 (jagged 1): acts upstream of or within, IDA PMID:23980096
- Jund (jun D proto-oncogene, AP-1 transcription factor subunit): acts upstream of or within, IGI with Men1 PMID:15563473
- Lrp5 (low density lipoprotein receptor-related protein 5): involved in, IMP PMID:26891291
- Mef2c (myocyte enhancer factor 2C): involved in, IMP PMID:21652706
- Men1 (multiple endocrine neoplasia 1): acts upstream of or within, IGI with Bmp2 PMID:15150273
- Mir210 (microRNA 210): acts upstream of or within, IDA PMID:19520079; IMP PMID:19520079
- Mir3960 (microRNA 3960): acts upstream of or within, IDA PMID:21324897; IMP PMID:21324897
- Msx2 (msh homeobox 2): acts upstream of or within, IDA PMID:15175325
- Npnt (nephronectin): involved in, IMP PMID:19944102; IMP PMID:21689636
- Oxtr (oxytocin receptor): involved in, IMP PMID:19369205; IMP PMID:31843930
- Ppp3ca (protein phosphatase 3, catalytic subunit, alpha isoform): involved in, IMP PMID:16286645
- Prkd1 (protein kinase D1): involved in, IMP PMID:19029091
- Prmt3 (protein arginine N-methyltransferase 3): involved in, IMP PMID:31378783; IEA; ISO
- Runx2 (runt related transcription factor 2): acts upstream of or within, IGI with Men1 PMID:15150273; IDA PMID:15175325; IGI with Hey1 PMID:18986983 | involved in, IEA; ISO
- Scube2 (signal peptide, CUB domain, EGF-like 2): acts upstream of or within, IDA PMID:25639508; IGI with Ihh PMID:25639508; IMP PMID:25639508
- Scube3 (signal peptide, CUB domain, EGF-like 3): involved in, IMP PMID:33308444; IEA; ISO
- Sfrp2 (secreted frizzled-related protein 2): acts upstream of or within, IGI with Wnt3a PMID:18166153
- Smad1 (SMAD family member 1): acts upstream of or within, IGI with Men1 PMID:15150273
- Smad5 (SMAD family member 5): acts upstream of or within, IGI with Men1 PMID:15150273 | involved in, IEA; ISO
- Suco (SUN domain containing ossification factor): involved in, IMP PMID:20440000
- Taok3 (TAO kinase 3): involved in, IMP PMID:32807497; IEA; ISO
- Tent5a (terminal nucleotidyltransferase 5A): involved in, IMP PMID:33882302
- Tmem119 (transmembrane protein 119): involved in, IMP PMID:20025746; IMP PMID:22416756; IDA PMID:22579779; IBA; 2 more
- Vegfa (vascular endothelial growth factor A): acts upstream of or within, IMP PMID:22886301
- Wnt10b (WNT family member 10B): acts upstream of or within, IDA PMID:15728361; IDA (positively regulates osteoblast differentiation) PMID:19723499
- Wnt7b (WNT family member 7B): acts upstream of or within, IDA (positively regulates osteoblast differentiation) PMID:15576404

Genes annotated directly: involved in, ISO (6):
- Dlx5 (distal-less homeobox 5)
- Lmna (lamin A)
- Lrp3 (low density lipoprotein receptor-related protein 3)
- Lrrc32 (leucine rich repeat containing 32)
- Pdlim7 (PDZ and LIM domain 7)
- Ptger4 (prostaglandin E receptor 4 (subtype EP4))

Genes annotated directly: involved in, IEA; ISO (17):
Acvr1, Acvr2a, Acvr2b, Bmp7, Bmpr1a, Bmpr1b, Bmpr2, Ccn1, Ccn4, Cnr2, Ctnnbip1, Fzd1, Il6st, Trp63, Wnt3, Wwtr1, Yap1

Genes annotated directly: involved in, ISS; IEA; ISO (7):
- Ddr2 (discoidin domain receptor family, member 2)
- Nell1 (NEL-like 1)
- Sox11 (SRY (sex determining region Y)-box 11)
- Wnt4 (WNT family member 4)
- Ltf (lactotransferrin)
- Fbxo5 (F-box protein 5)
- Zhx3 (zinc fingers and homeoboxes 3)

Genes annotated directly: involved in, ISO; IEA (4):
- Bmp6 (bone morphogenetic protein 6)
- Igf1 (insulin-like growth factor 1)
- Nppc (natriuretic peptide type C)
- Ptger2 (prostaglandin E receptor 2 (subtype EP2))
